Organism: Homo sapiens
Source: ChEA3 tissue library, heart
Content: genes co-expressed with the factor in samples of this tissue

Co-expressed genes (300):
THADA, SANBR, SLC35E3, SGK3, TYW5, INIP, EYS, DCAF16, ZNF100, ZNF439, ZNF677, PRKD3, CEP76, GSG1, TMEM68, ZNF544, ATP10B, RPAP2, CCDC125, AP1G1, SEC14L6, RP11-484L7.2, ANKRD36B, ST7L, RPS6KA5,
ZBTB40, ZNF253, TNFRSF9, NAV3, ZNF556, NIBAN3, TAF8, ZNF585A, ZNF765, TRIQK, GCNT3, REXO1L1P, SDCCAG8, C12orf76, NT5DC3, ACBD7, NTRK3, MTBP, GALK2, SMCR8, SLC51A, POC1B, ZNF724, RP11-386I23.1, SPINK9,
CASP8, PLEKHD1, ADH4, FNTA, FAM111A, ZNF419, ANKMY1, RP11-526A4.1, CFAP74, GALR1, CEP41, ZNF486, SGO2, MRI1, CATSPERG, FAM161A, RIMKLBP2, ZNF566, ZNF83, LRTOMT, SLC27A5, ADARB1, PRDM7, TSPAN19, CEP135,
HERPUD2, DYNC2LI1, DCDC1, USP33, POLN, ACTG1P9, AP003068.18, ACAP2, AK7, USP54, RP3-499B10.3, NEIL3, NRDE2, SLC7A14, KB-1980E6.2, UGGT2, GSDMA, RP11-402K9.1, CLCN2, ARSK, SDR42E1, MANSC1, ELAPOR1, RP11-820K3.3, CLLU1,
SPATA21, TENM1, ASB7, NEK2, ANKRD36BP2, PCDHA9, SLC26A8, GPN2, HMGB1P8, MPZL3, AP1S3, ZNF320, IFT20, ACER3, MDS2, KLK10, CCL28, PROSER3, SLC9A4, LAX1, ABCC2, MROH8, ETF1P2, KCNAB3, TEX101,
GCM1, GTF2H2, FRMPD1, RP11-270M14.1, SPATA31C1, AC083899.1, RP11-586D19.1, COQ7, MAP3K15, FAM9B, AC008686.1, CNBD2, SCML4, CIROZ, NME6, TTPA, SLC16A2, INPP5F, SULT1C4, ABC7-42404400C24.1, MS4A4E, RP13-130D24.1, RPL21P135, DISP1, STAR,
PLEKHH2, TGFA, MZB1, KRT18P59, FBXO24, RP11-52B19.10, TDRD12, C4orf36, IL7R, PNPLA1, PPP6C, SLC38A11, APOBEC3G, B3GALT1, MIPOL1, KCNV2, EVPL, PDILT, OTOA, RP11-1016B18.1, KLF2P4, TP53AIP1, RAET1E, UPP2, CHIAP2,
RP11-334E6.2, PSMD12, RAET1K, RPS11P6, TRPV1, GFRAL, USP9YP3, PSG6, GADL1, ARHGAP42P4, CPB2, RP11-331G2.6, UGT1A10, SHC1P2, FAM90A24, AMDHD1, C5AR2, GIMAP2, AGGF1P3, PATE1, GAPDHP20, CKAP2P1, SLC25A38P1, RP11-98P2.1, PPP1R26P2,
RP11-345J4.3, RP11-160H12.3, FRMPD2B, KRT8P11, HSP90AA2P, RNF212, AC007551.2, SLC6A11, DDX6P2, RP11-294C11.8, DUSP19, RP11-28O3.1, OR14C36, AC009518.2, RP11-15H7.2, KRTAP5-5, OR7D1P, SIGLEC21P, RP11-72M10.8, OR11H6, KRT76, ZNF33CP, PKMP5, OPN1MW, SWSAP1,
DUX4L19, RPSAP69, CD70, RPSAP5, CFAP46, RP11-347C12.3, UBASH3A, TNRC18P3, OTOG, ZCWPW2, VTI1A, CACNA1B, KCNC2, TMEM45A, BMP8B, TSSK1A, GNG3, PSTPIP1, RGS8, ZFR2, ZNF114, SPC25, FUT3, MUC20P1, MAGIX,
IKBKE, CTD-3105H18.18, P2RX3, RNASE10, BRPF1, EEF1A1P4, CNTN1, CXCL16, ARHGAP8, FCGR3B, IL1R2, CAMK1G, RP11-80H18.3, CD101, DEF6, TULP2, TRPV4, TMEM191C, PSD4, KCNJ10, RP11-212P7.1, ORC4, CDH15, DDX25, DHODH,
PRELID3A, KPNA5, MMP8, TAOK2, MUC13, TREM1, EMC4, RRP8, STAP2, SLC36A4, KRT15, GOLGA2P5, USPL1, NFKBIB, NOS2P3, C16orf95, CRYBB2P1, ZFP64, TRIM66, SPAST, VRK2, SLIRP, CEP295, MPPED1, SIPA1L3

Transcription factor: ZNF440 (zinc finger protein 440)
